hsa-miR-129-3p
Homo sapiens, Harmonizome dataset TargetScan Predicted Conserved microRNA Targets

Link: http://www.targetscan.org/cgi-bin/targetscan/vert_70/targetscan.cgi?mirg=hsa-miR-129-3p
Set type: microRNA
Association: target gene-microRNA associations predicted using conserved miRNA seed sequences
Measurement: association by computational motif search

Genes (434):
DYRK3 VNN2 FRMD3 GABRG1 ARAP2 COLGALT2 NFATC2IP KLHL13 TLCD5 BAG3 VTI1A STARD4 FRYL SHISA3 CDCA7L NMNAT2 DGKI EIF3J PARP1 FRS2 MAP3K1 ACACA DIPK1A RHOU FGFR1OP2
ZNF200 TMEM100 RCAN2 KPNA4 PTGER4 GPR137C LHFPL6 YTHDC2 RYR3 USP25 PERP KLHL20 TMTC1 FAM220A SRP9 NDRG2 MINAR1 MAPK3 PRKCE SUFU SACS TRIB1 PASK TRPM7 SPATA2
DOK4 GOLT1B CCP110 KIFC2 APH1B MTHFD2L GNPTAB NUCKS1 TPK1 TSNAX KDM3B RPS6KB1 TIAM1 RCBTB2 GOLM2 KLHL9 PPP6C BIRC6 BEAN1 SEC24C OSBPL10 ZSCAN30 ZNF609 BZW1 TOMM20
MARF1 SEPTIN3 BAALC CEP63 USP32 MPZL1 YES1 DCUN1D3 EPB41L5 KL RCHY1 CDS1 CAMSAP2 SLC25A12 RPP25L GPRIN2 NPTN SRPK1 NALF1 HOMER2 ABLIM3 DORIP1 TOMM40L PNISR CCDC186
GSE1 USP6 SLC16A14 FZD10 RNPEP PKIA GNA13 MAP2K4 HPS4 RNF34 BRF2 MYEF2 SNX6 ZNRF3 VEZT DYNLL2 GNRHR JPH4 CBX6 PAK2 SLITRK2 HMGCS1 ZDHHC20 MRPS25 STXBP5
DNAJC14 CCDC47 PHTF2 CPSF2 MCU SLAIN2 HECTD1 TET3 NLN KIAA1217 SMAD3 PHF20L1 H3-3B RBMS3 BORA CHRM2 UNK CNOT6L RAP1B KLHL28 BNIP3L GCHFR PRDM5 YWHAH-AS1 SHTN1
PTPN1 PPM1D DCAF10 SYT4 MCFD2 AGPS TBC1D22B RPL22 VAV3 ELOVL1 DCC CEMIP2 TMEM33 ETV5 DEDD2 PAXBP1 STX6 RASAL2 PPP1R14C PHF21A TGOLN2 GRIN2D AHCYL1 NUP98 SELENOV
EPHB2 MMP16 RUNX2 ZBTB20 CALN1 SVIP DACT1 FAM135B ANKRD33B AKAP19 FUT8 ATG4B PDE10A SEC63 SENP1 RAB31 FUT9 FNDC5 CDK5R1 YKT6 DLGAP4 AZIN1 RAB3GAP2 AKAP12 APCDD1L
GPD1L RAP2A HAS3 QTMAN MEF2A ZNF436 AIF1L PELI2 TMEM64 RIMS1 SUN2 BMPR2 NMT1 NEK1 LRP6 NAV3 USP8 FAM124A GPM6B RHOBTB1 PLXNC1 CPEB1 CA7 ZNF221 TMEM65
SLC4A4 DEDD GABRA1 CACNA1I ELOVL6 CNKSR2 GPC1 HNRNPU TRAF4 SOX4 ADCY7 RNF183 GMFB GNAI2 PIK3IP1 SESTD1 FBXO30 CNOT6 ELOVL2 DMXL1 ZNF148 CLDN10 PREP ZNF280B ZC3H7B
KLHL26 C6orf120 RALGAPB CAMKK2 UBR7 DLGAP1 PBXIP1 MED1 PTPN3 CNST SPCS3 RETREG2 DIXDC1 ZNF516 KCNK15 FAM117B SMARCC2 ILDR2 EGLN1 STK4 EGLN3 MSANTD4 WDR26 CLASP1 NCOA1
ATXN7L3B SEMA6B CDH13 ERG28 WDTC1 TMEM150C ADD2 ZC3H10 TMEM250 NBEA CACFD1 NFE2L1 SH2B1 SCN3B PURA TMEM151B CCR1 SSH3 SETD1B NUP58 SBK1 STEAP2 MEGF9 AMIGO3 TFDP2
CIB2 FBXO36 CTIF ERBIN TSC22D3 ADO PCDH1 SZRD1 SLC24A2 SEC14L1 PRTG SHISA7 IFITM10 EPS15 DLGAP2 ADRA2C TXLNG STXBP5L KLF3 SF3B3 ZBTB44 CACNA1E KMT2A RNF125 ZNF704
CACNA1B CNTN2 FAM13B MAPKBP1 DSEL LUZP1 TAMALIN SS18L1 SPRED1 BTBD7 ANKRD12 LPGAT1 SRGAP2 TRPS1 RIMS3 ZHX2 MAPT CACNG8 RNF8 RAB5B FNBP1L XYLT1 SLC68A1 SPOCK1 ARFGAP2
CREB1 TP53INP2 CENPB N4BP1 ZNF532 NKD1 NAV2 ELAVL3 BEND4 RBBP5 PLXNA4 AKAP5 NUMBL FEM1C DOLPP1 ST8SIA4 USP13 PRR30 ENTPD7 SLC48A1 UTP25 ZNF747 RBFOX3 POFUT1 FLRT2
BCL7A ANKRD52 SLITRK4 ITGA11 ABLIM1 PPIL6 PTAR1 FBRS LHX6 AMMECR1L NFAT5 FURIN SORL1 KIAA0232 LIFR TANC2 GNS ZBTB38 MARK2 RICTOR MAFG ZNF652 SMC1A ZBTB43 PAG1
ANTXR2 VANGL2 HIPK2 SLC30A7 IGF2BP1 MIDEAS E2F3 DLG2 POM121C SPRY4 TNRC6B PLCXD3 SRL SHISA6 MOB3B POM121 CEP85L RAPH1 TTL MVB12B NRP1 GABBR2 NR3C1 RBMS2 ZBTB34
EFNA5 KLF12 MXD1 MLLT6 SYT2 BSN TFAP2B NSD1 NFIA
